lyz
Homo sapiens, Harmonizome dataset GeneRIF Biological Term Annotations

lysozyme. This gene encodes human lysozyme, whose natural substrate is the bacterial cell wall peptidoglycan (cleaving the beta[1-4]glycosidic linkages between N-acetylmuramic acid and N-acetylglucosamine). Lysozyme is one of the antimicrobial agents found in human milk, and is also present in spleen, lung, kidney, white blood cells, plasma, saliva, and tears. The protein has antibacterial activity against a number of bacterial species. Missense mutations in this gene have been identified in heritable renal amyloidosis. [provided by RefSeq, Oct 2014] (NCBI Entrez Gene Database, 4069)

Set type: biological term
Association: gene-biological term associations from literature-supported statements describing functions of genes
Measurement: association by literature curation

Genes (3):
- LYZ (lysozyme)
- RUNX1 (RUNX family transcription factor 1)
- RUNX1T1 (RUNX1 partner transcriptional co-repressor 1)
